Organism: Homo sapiens
Source: Orphanet rare diseases and associated genes

Associated genes (1):
- PCYT2 (phosphate cytidylyltransferase 2, ethanolamine): disease-causing germline mutation(s), PMID:31637422

Disease: Autosomal recessive spastic paraplegia type 82
Identifier: ORPHA:631073
Parent terms: is a Autosomal recessive complex spastic paraplegia
